Organism: Homo sapiens
Source: miEAA, GO Annotations indirect mature

microRNAs (120):
hsa-miR-106a-3p hsa-miR-106a-5p hsa-miR-106b-5p hsa-miR-1206 hsa-miR-1243 hsa-miR-1261 hsa-miR-129-1-3p hsa-miR-129-2-3p hsa-miR-1301-3p hsa-miR-130a-3p hsa-miR-130b-3p hsa-miR-148b-3p hsa-miR-151a-3p hsa-miR-17-5p hsa-miR-183-5p hsa-miR-186-5p hsa-miR-191-5p hsa-miR-208a-3p hsa-miR-208b-3p hsa-miR-20a-5p hsa-miR-20b-5p hsa-miR-26b-5p hsa-miR-301a-3p hsa-miR-301b-3p hsa-miR-3121-5p
hsa-miR-3133 hsa-miR-3185 hsa-miR-335-5p hsa-miR-3658 hsa-miR-365a-3p hsa-miR-365b-3p hsa-miR-3666 hsa-miR-369-3p hsa-miR-374a-5p hsa-miR-374b-5p hsa-miR-377-5p hsa-miR-4266 hsa-miR-4276 hsa-miR-4295 hsa-miR-4435 hsa-miR-4450 hsa-miR-4463 hsa-miR-4499 hsa-miR-452-3p hsa-miR-454-3p hsa-miR-4633-5p hsa-miR-4641 hsa-miR-4666a-5p hsa-miR-4695-5p hsa-miR-4729
hsa-miR-4779 hsa-miR-499a-5p hsa-miR-500a-5p hsa-miR-501-5p hsa-miR-5047 hsa-miR-5094 hsa-miR-5190 hsa-miR-519a-3p hsa-miR-519b-3p hsa-miR-519c-3p hsa-miR-519d-3p hsa-miR-526b-3p hsa-miR-532-5p hsa-miR-548a-3p hsa-miR-548a-5p hsa-miR-548ab hsa-miR-548ad-5p hsa-miR-548ae-5p hsa-miR-548ak hsa-miR-548am-5p hsa-miR-548ap-5p hsa-miR-548aq-5p hsa-miR-548ar-3p hsa-miR-548ar-5p hsa-miR-548as-5p
hsa-miR-548au-5p hsa-miR-548av-5p hsa-miR-548ay-5p hsa-miR-548az-3p hsa-miR-548b-5p hsa-miR-548bb-5p hsa-miR-548c-5p hsa-miR-548d-5p hsa-miR-548e-3p hsa-miR-548f-3p hsa-miR-548h-5p hsa-miR-548i hsa-miR-548j-5p hsa-miR-548k hsa-miR-548l hsa-miR-548o-5p hsa-miR-548w hsa-miR-548y hsa-miR-556-3p hsa-miR-5582-3p hsa-miR-5583-3p hsa-miR-559 hsa-miR-5692b hsa-miR-5692c hsa-miR-5700
hsa-miR-6086 hsa-miR-6504-3p hsa-miR-651-5p hsa-miR-6512-3p hsa-miR-6514-3p hsa-miR-6516-3p hsa-miR-6516-5p hsa-miR-655-5p hsa-miR-6720-5p hsa-miR-6796-3p hsa-miR-6811-3p hsa-miR-6857-5p hsa-miR-7156-3p hsa-miR-7856-5p hsa-miR-8054 hsa-miR-8060 hsa-miR-9-5p hsa-miR-93-5p hsa-miR-99a-3p hsa-miR-99b-3p

microRNA set: regulation of natural killer cell activation (GO:0032814)
